# seizures, benign familial neonatal, 2

Organism: Homo sapiens
Source: GenCC gene-disease validity submissions

Genes (2):
- KCNQ2 (potassium voltage-gated channel subfamily Q member 2): strong (autosomal dominant, Labcorp Genetics (formerly Invitae)) PMID:14534157 PMID:23360469
- KCNQ3 (potassium voltage-gated channel subfamily Q member 3): moderate (autosomal dominant, Ambry Genetics); strong (autosomal dominant, Labcorp Genetics (formerly Invitae)) PMID:18425618; strong (autosomal dominant, PanelApp Australia) PMID:33337327

Identifier: MONDO:0007366
